Organism: Xenopus tropicalis
Source: Gene Ontology annotations
Aspect: cellular component
Evidence codes: IBA biological aspect of ancestor; IEA electronic annotation

Genes annotated directly: part of, IEA; IBA (4):
- jph1 (junctophilin 1)
- jph2 (junctophilin 2)
- jph3 (junctophilin 3)
- jph4 (junctophilin 4)

GO term: junctional membrane complex
Complex formed in muscle cells between the membrane of the sarcoplasmic reticulum and invaginations of the plasma membrane (T-tubules).
Identifier: GO:0030314
Parent terms: is a protein-containing complex; part of sarcoplasm
